STRA6 (Homo sapiens): relations recorded in MSigDB transcription factor motif sets

STRA6 has its expression controlled by LEF1; PAX4; PITX2; TCF3; TFCP2; VDR.